Transcription factor: MLLT1 (MLLT1 super elongation complex subunit) (part 3 of 3)
Species: Homo sapiens
Database: TFLink, small- and large-scale evidence

Targets, continued:
NUMB, LRBA, EPG5, UNC5C, ORMDL2, ABCB7, C6orf47, ZNF707, METTL25B, TRIM35, ATIC, UTS2R, DOK3, LARP4B, CFAP97, BRAF, ZNF821, SLC66A2, TRAFD1, HSF1, SLC39A6, BRD2, RPLP0, TUBB, ICAM1,
ZC3H3, ZNF236, CYB5R5, SYCP2, LTA, NUDCD2, POMGNT1, LCP2, SCMH1, OBSL1, MYO5A, DOCK3, MLPH, ZPR1, ANKRD18B, ACIN1, APP, IDH2, SCCPDH, ATOSA, MAP3K9, PLBD2, SNX1, NSMCE1, QKI,
CRTC1, FST, GCDH, PRPF8, VPS4B, TMEM37, PRP4K, SUN2, COQ7, PPP2R5A, RAP1A, HMG20A, MAST3, NOG, GM2A, TMEM165, SBK3, ADK, UBC, MMP19, JUN, HTRA4, LENG8, GFI1B, TSSK6,
H2BC4, SSBP2, TPD52L1, FZD2, XIAP, CD59, ERCC2, RSPH14, KLC2, FIGNL1, RINT1, ARF4, TRIR, SEPTIN11, HBG1, ANKIB1, TRAPPC13, E2F2, DST, SPTSSA, DOCK9, E2F5, C1QL3, ZNF304, ZBTB47,
PGS1, SAR1B, ZNF461, HAUS2, FLII, RBM7, PSMG2, UBAC2, ZGRF1, MED13, EEF1A1, MRPL57, KLF1, TRAM2, CFAP97D1, DNAJC10, NMU, POLR3F, PIKFYVE, RCL1, ABITRAM, PRDX1, RALGPS1, GIPC2, FBXO45,
SEMA7A, CCT7, KIF21A, STX10, DGCR6L, ANKRD39, ELOVL3, CNPPD1, FXYD5, POFUT2, CXCR4, SPAG6, SRSF2, EIF2AK1, HENMT1, EXTL3, AK4, SELENOI, SLC12A6, ZNF468, NUP160, NAA10, THOC6, IRAK1BP1, MUC12,
MTR, FGFR1OP2, FASTK, ANKS3, MRPS10, ANKFY1, ATP7B, RPL38, ELN, LIMA1, TRIM24, MED6, STIM2, PRDM8, NUFIP1, MBTD1, EPPK1, AKAP19, FTCDNL1, KLHL17, DENND4A, FBXO48, WDR31, CCDC86, SLC35G5,
AOPEP, PSMB3, SRRM3, VPS26C, DCLRE1C, SLFN14, C16orf86, COASY, DCPS, CEACAM7, PNPLA7, BFAR, PSMD9, HOMEZ, LRRC8C, ZSWIM6, STK38L, LEO1, CBR3, SRP14, EGFL8, DAD1, SPOPL, TMEM256-PLSCR3, EAF2,
DACT1, NPC2, NUDT6, ZNF317, STIL, UNG, EML3, DPF1, RNF150, PODNL1, ALKBH8, ADAM19, CHP1, ARRB1, TRIM8, MTOR, ODAD1, SH3BP5L, MLST8, NCLN, CGREF1, HELB, COPRS, OLFML2B, SOCS1,
FSTL3, RFLNA, BDP1, HSPA1L, EPC2, CYP4V2, HLA-DPA1, ERP44, MAP3K3, VMP1, UTP6, KCTD21, STX5, SLC25A40, ADGRG7, H2BC5, KATNIP, NOL4L, GTF2E2, EXOSC4, FOXK1, OGFOD2, TRMU, HESX1, CD52,
EPS8L1, AP1M2, ARFGEF2, ULK1, ADORA2A, UTP25, DYNC1LI1, ASPHD2, TMCO6, PPAT, TPRKB, BOC, TOB1, SH2D6, SLC39A11, TOMM6, ERFL, MTX3, IL15RA, IPO11, MLLT10, TRIM14, RDH13, NELFCD, CASP10,
RNF187, SMIM29, ZNF318, SMAD2, EPHX2, H2BC26, AP3B2, ESYT2, CD68, RAB13, NDOR1, SYNJ2, CISD2, GALNT11, BRICD5, RNF34, CD69, CAPN3, CARM1, GGA2, CHMP4C, CHCHD4, RNF24, RBAK, PDCD6,
EDF1, CDS2, DLG1, SEC22B, CUL3, SSX2IP, ATXN2L, PITX3, MED10, PLEKHG4, RAPGEF1, PCM1, RERE, CAPRIN1, ZBTB21, NUBPL, SLC15A3, GNAI3, HTATSF1, RCC2, NCOA6, SENP1, ERAP1, HES4, PRXL2C,
AGAP3, RIOX1, BPHL, TNFRSF11B, PNISR, PHF13, IFT20, MAPK12, KDM4C, HOMER1, PSMA7, PIGW, TMEM79, DBF4B, PPP1R21, BNIP2, SCOC, PITPNC1, CEP44, COL6A1, TANGO2, PTMS, RASL11A, METAP1D, LITAF,
FHIP2B, MINK1, CYP17A1, TLCD4-RWDD3, LONP1, UROD, PTPRH, SMIM8, CHFR, FOS, RNF139, REST, ZNF212, TMUB2, ZNF92, TEX261, EEF1E1-BLOC1S5, MAPK10, H1-0, WDR74, RTCA, ZNF614, MYO1C, FASTKD5, TSPAN13,
RCAN1, YIF1A, IFFO2, SLC22A15, ARHGAP26, SGTA, TMEM41B, DSTYK, ZNF174, RPS15A, KLHL32, SPART, B3GAT3, GSDMB, SEC61A1, DALRD3, APOC4, ZNF549, DUSP6, B4GALT7, SLC26A11, FAM167A, HOXA11, SF3A3, BRD4,
NDST1, RRM1, WNK1, WBP1, MRPL13, ORAI3, ZNF613, NOD1, FYB1, DESI1, LARP4, TNK2, ZNF202, TIPIN, NOD2, GABBR1, SIRT4, HS3ST3B1, ZNF12, ADAM17, MCPH1, NOTCH3, DKC1, GHRL, HOXA6,
FOXL2, SPTA1, STK4, HAPSTR1, DERL3, SERBP1, FAM3C, RAD51AP2, SNX15, SLCO4C1, PCK2, TNFRSF10B, CACNG2, PTPRF, RFX7, TMPO, RFX5, SLC35E2A, STT3A, RPLP2, FAR1, SFTPA2, ZNF34, RFX1, SRGAP2B,
PEF1, ALPK1, SLBP, KCTD12, SYNGR2, ADAT3, SYCN, SAMD10, GABRA4, FANCD2, H2AC25, ACOX3, NT5DC4, TBC1D15, TUFT1, HOOK3, UBE2V2, COP1, ELOF1, TPRG1L, SPRTN, POLDIP3, SRSF5, PPP1R1C, THADA,
SNAI1, LAMA4, NUMBL, NBPF12, UPK3BL1, GTF2F1, PIH1D2, MDGA2, PCDH10, LZTR1, EMC9, ZNF180, RBPMS, RGCC, MAD2L1BP, ZBED6, DNAJC16, TTF2, BCL2L10, CCDC137, CHST10, CRKL, CREBRF, BCR, NFYA,
USP14, IRS2, TCERG1, ERCC8, CEP57, CCNA2, PDLIM5, GLI4, SH2B3, PPP4R3A, TBC1D5, CPAP, ARRDC3, MAN2C1, CAMLG, SUV39H2, SAFB, USP45, PGAP6, WDR89, CHCHD7, EBAG9, BSN, BCL10, CLDND2,
ZNF408, CIMIP5, C10orf143, PARD6A, FCHO1, TPM4, ATP5F1A, CCDC7, MGAT4B, SP3, ANXA4, CCDC90B, KLHL20, LHPP, NCEH1, C17orf58, INTS13, ADAM23, CMAS, API5, GRPEL2, MYO18A, ATOH8, FBXL12, EIF2AK3,
ZNF215, FYRD1, ARMC5, IGLV3-21, ARID3A, LPAR2, MRPL22, PRPF18, HRH3, KLHL9, ACSL1, BABAM2, NUDT21, CPLANE1, TRPC1, C2orf92, PSMC3IP, PROKR1, PKNOX1, NKIRAS2, DET1, C2CD3, DNMBP, GPR27, TOR3A,
TMEM138, MT-ND1, PEX3, SLC4A1AP, CCDC43, PKIG, NCK1, CES2, SNX13, BTAF1, GNL1, LRIG2, ELF3, KANSL1, MRGBP, COQ8B, PGBD1, B3GNT3, RGS9BP, PARP1, IPO7, SMIM10L1, EXD2, ZNF646, PCLAF,
SUN1, SCFD1, MAP4K1, SCAMP4, DYNLT4, CAPN14, TGIF2, NCR1, SPG21, QSER1, STRN3, HINFP, CIAO2B, NEFM, ADPRM, TMEM39B, CCDC126, WASHC2A, RAB11FIP1, WDR82, PON2, CCDC88A, NUMA1, MRPS34, DHX30,
CSGALNACT2, OLIG1, PHACTR4, PLEKHA2, MVB12A, SQSTM1, ADD1, RDH14, TOR4A, UQCC3, KLF3, TMEM250, PLAGL1, LRRC56, MARK2, COL19A1, UNKL, DNAJC27, C2orf42, HCFC1, HYAL3, PPP1R37, PSAT1, LRRC4, P2RY1,
ELOC, TMEM237, USP16, PLIN3, ZNHIT1, CEP85, BTBD10, BHLHE40, MEX3A, ZNF281, ACTR1A, PI4KA, ATP6AP1L, TRPM4, CIAO1, RCHY1, WDR47, KCNJ14, PRXL2B, ACTR2, RPS23, SNRNP27, SLC25A6, SLC9D1, RBM12B,
XKR9, HERC1, DPY30, VTI1A, E2F8, PPIL2, GJC1, NOCT, GSTM3, SLC35F2, VWA1, ATG4C, HYOU1, SEL1L, CDPF1, UQCRC1, MAN1A1, CENPA, ZNF675, PAIP1, PPP1R27, HFM1, CXCR3, HNRNPA3, CHST2,
BICDL1, CAPZB, CDCA5, KIAA1614, IRAG2, SMC1A, KRT15, SNF8, SLC35D1, RBKS, PISD, TRBV13, MYBL1, ZNF888, IFT25, LGI3, FAM53B, CADM4, INAFM1, INO80B-WBP1, FAM234A, YPEL4, CDV3, UBN1, ANKS1A,
SLC2A10, SIPA1, PFKP, LHX4, THAP4, LDHB, PSME3IP1, VMA21, PYCR2, PCMT1, PRRC1, RPL5, ERMAP, NENF, KRIT1, SLC39A8, CHLSN, SNN, PTH1R, OBI1, G2E3, ATP6V1G2-DDX39B, LRRC58, SIX4, ELMO2,
ZNF664, GNG3, CPEB4, FKBP15, ZBTB20, ZNF622, DBNDD1, SERAC1, ZC3H8, PCCA, NDUFAB1, SREBF1, RFX2, LEPR, ECT2, ACTL6A, FOXS1, PDE12, CYP2S1, C11orf96, POLE3, ERCC6L2, PXDNL, SCLT1, HNRNPUL2-BSCL2,
TBC1D10C, PRKCD, KIF21B, NSL1, NOL3, FSD1L, CASD1, INPP4A, IRF4, CCZ1, CRPPA, HPN, DTWD2, ZNF696, HAUS3, RAB2B, PPFIA1, ZC2HC1C, CLSTN3, KIF1B, RACK1, ZNF383, PPIF, CC2D1B, DNAJC18,
FAM13C, WFIKKN1, PARS2, PREP, THYN1, TBX1, TXNDC5, MCU, NPTN, SMIM7, BLOC1S2, TMEM248, GSK3B, PSTPIP2, H6PD, VIL1, YTHDC2, MIDN, ZNF770, COL8A2, ZNF585A, C8orf76, GRIN2A, SSR3, CCDC142,
RNF214, PPP6R3, TMEM8B, MAPRE1, CCM2, ARHGEF17, STX4, KPNA4, IL6ST, BDH1, PKM, VDAC2, RPL36A-HNRNPH2, METTL27, FOXRED2, URB1, TMEM208, TRMT2A, TIGD2, HNRNPR, INO80, ATP11A, PMEL, CSE1L, REXO2,
CDK5R1, GHDC, EVI5, LLGL2, GABRB1, KANSL1L, CPED1, FKBP5, SLC35D3, ZNF827, TRAJ19, GFER, LOC112694756, CBY1, CEP120, SMIM14, APTX, AP2S1, TOR1B, OSGIN2, HNRNPD, COPS5, ARFRP1, TMEM39A, CNOT6,
OTUD1, ATP10A, IPO9, SAMD15, SKIC2, SEMA3G, RPS6KB1, SFXN5, PGBD4, CZIB, HSPBP1, WNT10A, ZNF566, MASP2, MAPKAPK2, ZBTB12, BAIAP2, ETV5, RASIP1, NKD2, SCN1B, NRL, TBC1D2, AP1B1, CNN2,
PRR3, ATRX, HSPA1B, SETD9, TAF10, CSNK2A1, H2BC13, MEPCE, STK11IP, TUBA1C, ARMH4, MT-ATP6, PRKAB1, TNFRSF10D, DHX40, GBGT1, ALS2, SRGAP1, ATRAID, GSE1, ARID1B, XRRA1, IFI35, VWA3B, CEP72,
HSPD1, NDUFAF4, TRAPPC10, C19orf47, HMGCS1, ATP6AP1, DUSP28, DDX28, DMAP1, STAG1, BAX, PLEKHJ1, ACY1, TNIK, TRAPPC2B, LCA5, MANF, SCAMP2, UBXN6, ZNF391, PPP6R1, DNAJB14, NAB2, SLC15A4, MTERF4,
TK2, ETV6, ISY1, IPO8, LMNTD2, DIS3L2, NDUFAF1, ANXA1, LSM12, QPRT, DDIAS, DPP9, LEMD3, WDR75, PTMA, GPR180, UBAP2, NAA16, IKBIP, DNAJC5, ME1, EXOC3L1, RANGRF, KIAA1586, AHNAK2,
TBC1D10B, SLC35C1, UHRF2, TBC1D20, SAP30, CTPS2, PPP3CB, DNASE2, JRK, GPR15, HDHD2, HYLS1, DDX54, PRSS16, MRPL33, ALKAL2, SHARPIN, SPRED1, CCDC15, HASPIN, CDC37L1, OSBPL1A, HSD3B7, FNIP1, AKR1D1,
FBRSL1, FAM47E, CDK2AP1, PFAS, UGDH, BRI3, HES2, TRMT112, ARL6IP1, CCDC61, MCOLN1, ICAM2, ANXA7, PATZ1, TM7SF3, PRDX6, MICU1, LYSET, SOX12, FANCF, BCAS4, GTF2B, PHKA2, MOCS3, LCMT2,
TMEM64, POLR1H, HIF1A, GNL3L, ORMDL3, HMGCR, BORCS7-ASMT, ASXL2, HTD2, PARD6B, CUL7, DEPDC5, SNUPN, COPZ2, RPL30, AIMP2, PXK, ZNF263, KCTD20, SCAMP3, SH3BP5, MEGF11, RPL41, C11orf24, ZNF800,
ARL6, PPARA, ZNF623, PDCD2L, CC2D1A, MAST1, PTOV1, DUSP21, KDM1A, CEP76, PPM1M, BLTP3A, NKAPD1, MRM1, TOMM7, DSC2, PFN1, ARFGAP1, DYM, POLR2A, ZNF354B, MC3R, NEK3, TMBIM1, CHMP4A,
MAU2, SNRPD3, ZNF3, SNX8, NAPEPLD, STAM, ASB1, RWDD1, FUCA2, SLC9B1, BMPR2, IRAK1, NUTM1, SRXN1, KLK1, IKZF1, ID1, AGA, ROCK2, TRIM59, HMGN5, UPK2, KEAP1, RBM14, STAG2,
NREP, ATP6V0A1, RLIG1, PIGBOS1, APEH, SLC23A1, CACNA1A, MXD4, HNRNPA2B1, BCL9, DENND6B, ITGA2B, RUFY2, TRAV36DV7, MGAT2, SLC12A5, UBE2Q2, MPP1, PRPF31, CCDC71L, H2AC18, NR3C1, NF1, FARS2, TRAPPC2,
FBXO3, HVCN1, KAT2B, RIMBP3, ZNF213, PDHA1, SURF2, CD1D, MBD3, TMEM121B, ABRAXAS2, ABHD6, CLASP1, SNAP29, ALG3, TRPM6, UBE2Q1, NDUFA13, PPP2R5B, CTNS, ATP1A1, CDC123, MAJIN, SSC5D, ADCY7,
INTS10, ZBED1, COL9A2, PARK7, CEP112, EME2, METTL5, RPS29, APOOL, KCNAB2, GREB1L, ZHX1, NBPF11, TUSC3, MYO1E, SACM1L, RABEP2, POC5, ING2, EIF1AD, ARMH1, EGR1, SFXN4, NUP210, TUBB4B,
PAN2, FRRS1, DNAJB5, LRP3, DRC8, PRMT6, ISG15, HNRNPH1, KCNE3, ROR2, AFDN, NSUN4, SEC11A, GPALPP1, DGCR2, CFAP210, NDUFA7, DERA, CFAP68, P3H4, SMYD4, PRSS23, SIRPA, RPL37, FAM117B,
PAPOLA, GPER1, KIZ, B9D2, KAT6B, KDELR1, MPHOSPH10, SUGP2, ARHGAP6, RGL2, SEC31A, SINHCAF, EI24, RUNDC1, NAF1, ALDH6A1, SYCE3, PRKACB, CKLF-CMTM1, ARHGAP5, NDUFV2, GAR1, YY1AP1, DZIP3, PRDX5,
RHBDD3, ZNF347, ZNF775, SYNGAP1, ADPRHL1, TMEM11, NUDT15, PPARD, PIGF, ZFYVE21, OR2V1, RNASEH2A, GPR162, TARS1, RIOK2, EDEM3, ILKAP, FKBP2, RIF1, NAE1, CDC37, VPS50, NDRG1, MANSC1, RALB,
VMO1, TLCD4, HOXA10, MPC2, CTDP1, HJV, SACK1E, CCDC47, CTNNBL1, HMGN2, KCNJ8, RNF11, ABHD17C, BCKDHB, RBMS3, MTERF2, RPS6KA5, TIMP1, TCN2, PARVG, YIPF4, NFAT5, ARL15, FN3K, AMOTL2,
SERINC1, WDR59, ERLIN1, DGKA, FUZ, SERHL2, NCOA4, MRPL42, ZNF473, ARB2A, IRF2BPL, BST2, COIL, RELA, SEPTIN9, HEATR1, CKAP2L, STK11, GLDC, UROS, AVPR2, SOAT1, DCAF17, SELPLG, JOSD2,
NATD1, CDC42SE1, SPPL3, CIZ1, BMP6, SKP1, TRIM28, DAP3, SCNM1, TLCD1, EXOSC7, AMH, TMCC1, KANK1, BBS10, EXOSC3, NFIL3, ACTN3, TRGV10, PGK1, WIZ, CYP2R1, FOXN3, MPP2, FLOT1,
BAG4, CNOT7, RAD1, CHN1, ACOT11, MTIF3, MIMS2, PHF10, FCRL6, ZBTB16, DEPDC4, CLNS1A, CABIN1, CHML, ENKUR, PQBP1, CCDC83, PEDS1, GTF2I, ZNF320, MXRA8, SERPINB9, ZNF181, GNB4, IGFLR1,
PIK3R2, PRKAA1, TTLL6, LRRC8B, MYO19, PRDM10, PRELID3A, SSBP1, HERC3, CRIPT, RALGAPA1, ALG10B, DCP1B, GATAD1, TIA1, TUBG1, ART4, VANGL1, NUP58, CLTCL1, OTX1, SYPL1, SYVN1, LRSAM1, STKLD1,
CYBC1, PCCB, TRIM9, BLVRB, ABTB1, MED1, INHA, CPLX2, TRIM65, IP6K1, MRS2, TMEM175, ZKSCAN7, ADAMTS4, SLC25A15, ADGRA3, RREB1, ZNF576, TMEM238, LRRC23, SLC12A4, LOXL3, KMT2A, TTC9C, C22orf46P,
ZC3HC1, NSFL1C, DHX35, CACNB1, HLX, ATP5PO, CNIH3, LGR5, TIPE1, NDUFA9, CDK11B, GNPDA2, PMVK, MYH9, GMEB2, ELP6, TMEM161B, NOC2L, SPRY2, GXYLT2, BCL6B, KIN, PDCL3, CCL3L1, PPM1G,
TEX2, CLIC1, AKR1E2, ING1, POGLUT3, H2BC18, TMSB4X, PRICKLE1, DCP1A, CCDC6, FGL1, LENEP, RMI2, EXOC7, PCNX2, MMP16, TAP2, WDR97, CDKN1C, FBXO33, OSBPL2, RELL2, AGFG1, SZRD1, RHOA,
PITRM1, TET2, IL17RC, TMED2, RPS27A, NEK8, LRRC3C, RPL3L, ERCC4, LRRC57, DDHD2, HAS3, ATL3, RNASEK, ADAT1, LAMTOR1, SPACA1, SKA2, USP6NL, ZNF586, STAU2, MARCHF8, PXT1, ZNF26, SYT10,
NDUFS4, MIPOL1, FKRP, RBM15, PPCDC, PHF3, HP1BP3, SNX22, PGGT1B, VLDLR, POU2F1, ITGA7, KITLG, PTGIR, C8orf88, CCDC3, CHID1, HPDL, SAV1, HAUS4, SIPA1L1, WDR11, TIAL1, C6orf89, HMG20B,
RRM2, THOC1, COPS4, POLR2J3, NOC3L, CABP4, BRD10, ATL1, SLC22A16, NIPSNAP2, THUMPD1, POLR2B, BSDC1, ACOT7, SUMO3, SUCLG1, NFATC1, GAN, BATF, SLC25A16, PPM1B, USP8, KANK2, GUCA2A, DGKD,
NEDD4, BMS1, BAG2, EFNA5, PRTFDC1, AGO1, AEBP2, INSM1, ZBTB14, PICK1, LRP5L, TMC7, TBL2, NABP2, FAH, ZNF526, CCDC87, RNF121, DCP2, CCDC8, MLLT1, RPS27L, SLC24A1, LENG1, MAN2B2,
IQGAP2, STPG2, INTS1, STIP1, SLC17A1, PPM1A, CAST, MIOS, DLG4, TMCC2, ZSWIM7, ZNF284, C12orf60, TMEM9B, DRAP1, ERH, JDP2, TP53INP1, ANKRD52, CCDC40, ATP6V1F, MDM2, CA1, UTP3, MRPL45,
WARS2, NEURL4, ALDH2, PMM1, INTS4, DHX9, TMEM44, MBD5, ACSM1, LBX2, FAM53A, CRIP1, RNF115, STK17A, CRYBG1, FILIP1L, NEK4, ZBTB4, SIMC1, PHAF1, GLG1, MKKS, LSG1, LZTS3, GTF2H4,
LTK, CNOT6L, SHLD2, HSPE1-MOB4, ZNF41, STAP2, GPX5, IRX2-DT, C17orf113, PJVK, HSH2D, ZNF529, ANAPC11, ESAM, PDCD4, UBLCP1, HERC4, SAYSD1, PRR23E, PIGH, GZF1, BIVM, ATP6V1E2, TRAP1, PSMB6,
HDLBP, DDX56, CCAR1, RUSC2, ORC5, BCKDK, DDX24, FAM162A, SFMBT1, CTBS, IL40, DCUN1D2, SEC24A, C1orf174, RPL32, TRAK2, LPAR1, LHX5, CFAP298, TMEM134, ZBTB9, WIPI1, WWP1, NEDD4L, ZBED8L,
TOMM40, ENTR1, TNPO1, TARBP2, AAMDC, DCAF4L2, ANKRD13A, RPL8, ZNF395, DMRTC2, ZNF384, LBR, NFKBIB, KRABD5, ANKRD23, FLNC, MUC1, RSRP1, YWHAE, TBPL1, BUB1, C11orf98, DTL, EXTL2, GOLGA3,
ARL2BP, MYL6, RD3L, NXN, ZNF219, CRAMP1, APBB3, MICALL2, MS4A14, PIPOX, PEA15, THAP9, PDIK1L, NFRKB, PINLYP, OTUD5, GSTCD, ZXDA, POMP, RAB3A, ISLR, PLD6, CPNE1, TADA2B, C3,
PRELID1, EVI5L, NEURL1, NFE2, UNC5B, RPN2, TAF1B, DPP4, PRMT1, BANK1, HSP90B1, C2orf68, MGST3, MAP4, TCFL5, FCMR, PSMA5, SLC2A8, SMARCA4, CDK5, DRAM2, MYO1D, LTBR, TTPAL, NCOA2,
PALD1, RAPGEF2, PGAP2, OXSM, COA5, RNF13, SHE, PDS5B, KCND3, GSTM4, TINF2, NOMO1, RHPN2, SPATA17, CEPT1, LAMP1, LONRF3, PLPP5, SOX18, ZNF264, NMRK1, VDAC1, MXD1, DTYMK, XPO1,
KHSRP, SLC9A8, CWC27, REXO5, CALU, SLC35B3, PIGL, REPS1, ESRP1, MRPL35, TUBA4A, STAT2, XRCC3, IRF1, DDX49, PAN3, GRIK4, BCL2, PTDSS1, MGP, POLRMT, TMED7, CCDC88C, SMNDC1, NDUFA10,
RPLP1, OGFOD3, TMEM170B, SHPRH, MACROD1, ZNF627, MDM4, TNFRSF1A, MORC2, BUD13, HEY2, ATP5IF1, PPP2R5C, C8orf33, CREM, TOE1, DEXI, FAM50A, KRABD2, MTFR1, CALR, CYP46A1, HGH1, MAPT, DENR,
H2AC11, ABCC5, CAGE1, NBEAL1, FKBP4, ANKRD27, NEUROD4, GPI, IER5, ZDHHC2, RPSA, MAP3K11, PTCD3, IL6, ADSS1, SOCS4, KDM8, SMPD2, NDUFA12, MON2, BCS1L, ZNF232, SUSD1, SDF2, DDX6,
XXYLT1, SMARCAD1, DAZAP2, EIF4A1, RPL24, GFI1, NOTCH1, SRP19, ACTR10, FKBP7, SPATA4, GOSR2, FOXO1, ZNF592, HMBOX1, TGFBR3L, AIDA, ACACA, JAK2, ZBTB17, PHGDH, MLH1, WDR62, PIK3CB, METTL15,
COPS6, CTR9, USP54, MTTP, RAB12, NCOA3, CAP1, CNPY4, PWWP2B, STMP1, ZC3H13, SMPD1, SETD7, TRMT44, ECM1, ZBTB5, MPPE1, IL23A, MTHFSD, TLE1, MKS1, PFKFB2, POLK, POLI, CIAPIN1,
TMEM203, POFUT1, OSBPL10, RTL8A, TUBA4B, ST8SIA4, DNAAF2, PEX12, PRR13, TNFRSF8, FBXO34, TOP3B, MAIP1, NHEJ1, STUM, ZNF85, MYSM1, COMT, BCL11A, SNRNP25, EIF5A, MS4A7, NR2C2, SMS, SPCS1,
STRIP2, RABGAP1, BPNT1, PGBD3, AP2B1, PELI3, MACC1, PTGES2, RSBN1, RORC, SRM, PAM16, CACTIN, ESPNL, COA3, EXOC3, FANCB, NFU1, TRAPPC14, NAA25, ZNF44, UBE3D, TMEM63B, MICOS10, MICALL1,
RAP1B, RNASEH2B, GON7, ZNF598, MRPS35, ADAM10, FPGS, PLS1, HLA-DQA1, TMEM80, NEDD9, KDM2B, BRPF1, PKD2, CAPN15, GPR156, CAPZA1, NFX1, ZFAND4, UTP23, PRR19, MIEF2, PFN4, EXOSC1, HS1BP3,
SDCBP, AHCTF1, ARF1, PPP1R2, CECR2, CISH, HIGD2B, OST4, CACNB3, INTS5, TXN, TCAF1, STARD3, LETMD1, FRAT1, PHF5A, ALKBH4, PNPLA4, P4HA2, ZNF143, ACAP2, ZNF200, METTL26, RAMAC, CTCF,
MYLK3, BNIP3L, CD99, ISM2, BLOC1S1, FOXL2NB, SAMD9L, RIPK1, SIL1, NDUFA1, ACSL4, PSMD11, C17orf75, RPAP3, VPS11, CPSF6, ZNF117, SLC16A3, PLCL2, RPL27, MEIS2, CD46, LYNX1, ARFGAP3, GNS,
NIF3L1, ANKRD36, MTIF2, WFDC1, BSCL2, IARS1, MSRA, CASP8, HYCC2, COA4, HELZ2, C1D, SNX3, LYSMD2, MYORG, COLGALT2, IDE, NKTR, ALYREF, ATP13A1, PPT2, TSLIG3A, DYNLL2, ITGB7, FTH1,
IFITM1, HPRT1, DARS2, SF3B5, SPATA1, IFI16, CCNK, PRKCH, AP5Z1, RIOK1, HSD17B4, KLHL24, TNFSF13, POU6F1, HMOX2, TP53, MPRIP, UQCRH, NEU1, ADARB1, FBXL20, RWDD2B, PSPC1, ANKRD17, SPDYC,
SBNO2, CUEDC2, THBS4, PHF20, PEX26, PTPRC, MCRIP1, CDC14A, TMED10, TWSG1, SPG7, VPS13C, SNX32, LAT2, GRK6, TSSK3, CLHC1, ZNF536, WASF2, CNTLN, POLR2G, TRIM6-TRIM34, PIP4P2, KIAA1328, PLPBP,
GZMM, SERTAD3, NIPAL2, CMBL, BEND5, TEAD3, CORO1B, PGPEP1L, MORF4L2, ARHGEF5, USB1, TEPSIN, MTRF1, SUPT20H, ARL14EP, PINX1, CBLB, CIMIP6, DMXL2, LSM10, COX15, TLCD3B, ZNF671, SELENOM, ATF1,
PPP1R26, AK3, MINDY1, HAGH, ERO1B, RNF6, GDF5, LIMS2, TMEM263, TINCR, GPATCH8, CBFA2T3, MRPL43, NR2C2AP, EPM2AIP1, INTS12, ANO8, ZNF350, RSPH6A, AUP1, DRAXIN, FANCL, WBP4, KCNMB3, PXMP4,
ANKRD45, MTX1, ARHGAP27, CGGBP1, UTP11, ACY3, CRACD, LATS2, ATXN1, KMT5A, ENTPD7, DEF6, H2AC4, SREBF2, SRA1, KCNN4, MKLN1, PPP5C, RYK, EIF4B, CCDC51, IRF2BP2, KLF16, ZNF335, MEIG1,
BRD7, FBXW8, RHOT2, CLPP, TRGV1, MTCH1, NCKAP1L, BEST1, SRFBP1, MAPK8IP2, RAB11FIP3, BIN3, SUPT4H1, C5AR2, SOD2, HMGN1, ATP5F1C, ALAS1, DOLPP1, GPR6, ARHGAP45, HBD, GTF2H5, HMGN4, BAG3,
CEP135, GNAI1, FBXL18, H2BC1, SLC6A16, ICAM5, NCAM2, RAB11FIP2, ATE1, SLC16A6, QARS1, GPHN, C17orf100, INTS6, CDK1, MRPL4, NOL4, PDS5A, MYBBP1A, IL1RAP, BTD, ARID2, PPP1R16B, ST13, NDUFB5,
CDC42EP4, DDX60L, DDX41, GEMIN8, PEX14, OXSR1, DPYSL3, RWDD4, PRLH, RABL6, CARS2, CFAP20, TMPRSS9, JAK1, HIKESHI, ZNF160, PGAM1, RFX8, XPO7, SLC1A5, CLCN6, RPL15, EMC3, RBMXL1, TMEM14EP,
BBC3, DNPEP, UXS1, SARS2, FZD5, PCSK9, MISFA, APLP2, UNC13D, COPS7A, ARPC1A, ADM2, IRAK3, ZWINT, TBC1D17, PPP1R13B, FAM151B, TTC1, CAPN12, POLG, SPC24, IDUA, GOT1, DNAJC2, RAB27A,
SLC6A9, OGA, IGLV3-10, UNK, EGFL7, PHLPP1, RAB10, FUS, SDCCAG8, BAZ2B, CREB1, PIH1D1, PNKP, FGFR3, SIGMAR1, TUSC2, FBXO43, RALBP1, CAPN10, LRRC1, YTHDF1, PC, ATF4, YIF1B, PENK,
ADIPOR1, SLC39A10, UTRN, SNX17, RTN4RL2, GLUD1, ACAP3, MISP3, ZNF510, CASTOR1, ZCCHC3, DFFB, SLC38A6, NDUFB11, RBBP5, GSAP, EXOC2, ZNF585B, HMBS, PDIA3, URGCP-MRPS24, PRIM1, ARAP3, C3orf70, ALG13,
CEP290, SAP25, NLRP7, FAM53C, NT5DC3, CEP250, LDAH, USP34, SPDYA, EIF4ENIF1, NCBP1, SMARCE1, ZFX, MMP7, RNF216, PIK3C2A, POLR1F, KATNAL1, TTC21B, SLC9A1, TFAM, SCPEP1, HOMER2, SYT11, ZNF789,
IL18, BPI, PRDM2, FREY1, MTHFD2L, SOBP, TXNDC2, APOBR, PCYOX1, RFESD, FHIT, DHX29, TIMM8B, SYNJ1, EEF1AKMT4, EGLN3, RAB11A, IRX3, PLEKHO1, ZNF581, PSENEN, MRPL34, BARHL1, BLOC1S6, LUZP1,
ZNF548, RPS25, ITPR1, COPA, ZDHHC7, OR51B5, CSNK2B, ZBTB1, RAD21, MEIOSIN, CAND1, TSACC, ETHE1, RCN3, PDF, TBCB, LAMTOR2, CUTA, ZNF333, MKRN3, JMY, UBAP1, SREK1IP1, PDZD11, BMP2K,
SCO2, CEP128, FAM227B, ATP2C2, ZNF300, CLK3, GPBP1, HADH, DOC2A, MYADM, MRPL36, TRPV2, INTU, DDX18, GATD1, HOOK2, ARHGEF12, ZNF513, DGKE, MGRN1, BRD8, DERPC, MSANTD2, FOXA1, HIBADH,
ZC3H7B, TP53BP1, CYP1B1, ADAM8, APC2, AFF3, QTRT1, VARS1, TIPRL, RPE, ADPGK, SH3RF1, KLF7, PLLP, KRTCAP2, ARHGEF19, ITFG1, ARHGAP33, CCN2, FOXN2, SMARCD1, NHSL3, NME4, MS4A3, PPWD1,
TSSC4, RCOR3, GRPEL1, BAHD1, SMAP2, DCTD, ZNF8, OXA1L, GPAA1, HRC, SUCLG2, ID3, FBXL13, DYNC2H1, ABCD4, DEF8, H2AJ, DLGAP4, AGPAT4, ALG8, DMTN, ASAP2, PARVB, IVD, OAZ2,
ZNF484, ZNF75A, SLC20A1, DAB2IP, FBXO27, UNC93B1, MAP1S, SERINC4, CHKB, HARS1, HMCES, AHNAK, DBR1, DGLUCY, JUP, TTC39C, NEIL1, PHC3, PDZD7, TAL1, ACTR8, MAN2A2, CDKN2D, DPF2, GRK3,
LSM2, SLC31A1, SUSD6, HACD2, CFP, MED8, SRRM5, LRRC8E, ANKRD63, RPL14, MATCAP2, TAPBPL, FLCN, CBX1, UBE2F, MICAL2, RPS4X, CAVIN1, STMN1, LHFPL5, CCDC120, ELP5, SYNGR1, EPHA3, SNAI3,
PI4KB, MAPK6, RCN2, KIAA1549, ATP6V1D, UFL1, SMYD3, DPY19L1, DEK, CRACR2A, HPCAL1, FBXO4, PTPRCAP, DDIT4, ADNP2, ZYG11B, PRC1, RNASEH1, TTYH1, ABHD1, TIGD4, CMTM3, ACBD4, MCC, RO60,
GOLGA2, RTEL1-TNFRSF6B, SNRPB2, DTWD1, MFAP3, PRMT2IP, IGF2BP1, TIMM22, TXNL1, OGFR, PRKDC, AXDND1, CENPF, FBXO2, ABHD16A, TUT1, RAD21L1, STRAP, TMF1, HDAC6, PIF1, GIGYF1, CLEC10A, UBE2T, RUSC1,
SF1, CYB5A, KAT2A, SNTG1, ZNF571, EXOC8, C19orf44, NRG4, RPS18, SPRR2A, LRRFIP1, ZCCHC14, LOC100505841, POU2AF3, PTP4A3, NTRK1, HAS1, ZEB1, PDZK1IP1, NLK, SYNC, ZNF546, SOS1, SSRP1, APBA2,
ZMYND12, PPIG, DMAC1, STK17B, EXOG, ZHX1-C8orf76, CENPH, ZMYM2, SPEG, AAAS, RPAIN, MOCS2, ATP23, CTSD, DNM1L, CITED2, PVR, ARHGAP40, TLE2, SAT1, MYB, ARHGDIB, NR2F2, GLRX, ITPR3,
JTB, CNOT8, DCUN1D5, MEX3C, ZNF76, TPM3, NHERF1, CTDNEP1, THOC3, ENOX2, SH3TC1, TMEM69, ARCN1, ADGRE5, SCG3, PLCG1, NEMP2, SRSF7, IP6K2, TADA3, NAA80, AKAP8L, DCUN1D3, TOP2A, GATAD2B,
DEPP1, ZNF785, CLPTM1, SEMA4A, ELAVL3, PSAP, ZNF397, RPL19, PDLIM7, STOML1, MBOAT1, FAM161B, KATNA1, LRPAP1, CALCOCO2, MRPS27, CLEC4M, VASH1, UHMK1, H2BC9, SHROOM1, RBM28, GTF3C2, MICAL1, STRADB,
ANKAR, NUP214, INO80B, LMTK2, FRMD6, MSH6, FIS1, IL6R, NBAS, ZFAT, COMMD2, SPI1, CNDP2, TSHZ2, GTF2A2, PTPN4, PLXNC1, THAP10, CDC5L, FSCN1, SMIM10L2A, USP19, CSTF2T, MAPK8IP3, TTC23,
MIA3, FKBP1B, BLTP2, CPEB1, TSC2, SGK2, CCDC25, ZNF343, KCTD16, SLC25A21, ZBTB7B, TSLIG2, CORO7, MROH8, SLC25A25, LRRC8D, GPR157, SRSF9, TPD52, SPRED2, DNAJC30, ISCA2, NUP62CL, ITK, XKR8,
MRPL58, REV3L, GPT, N4BP2L2, USE1, LSM4, ZNF148, JKAMP, RND3, CHTF8, CNTNAP1, AP4B1, AP1AR, TLCD2, RPS6KA2, FECH, CARF, TIPARP, KARS1, CTSC, CYFIP1, SLC25A24, CIAO3, DPF3, EPM2A,
ZSCAN12, ATP6V1B2, U2AF2, HEXD, HIRIP3, ZNF428, ZNF331, CDC42EP1, GEMIN2, CTSZ, HOXB2, MAP4K4, CSF2RB, NSUN6, PCNX4, TMEM33, CCDC38, SORL1, TRIB2, MARCHF2, YTHDF2, NDUFA2, SEC14L1, DMRTA2, ATP2C1,
C11orf71, C1orf116, LYPLA1, SH3BGRL3, SCIN, TMEM126B, GTPBP8, RPL26, KLLN, MZT1, FCHO2, INTS9, SIRT5, CBX8, CA2, DNAJC11, GDF15, PHLDA3, RNF215, TAPT1, AMPD2, PNRC2, SGMS1, CPPED1, CYBRD1,
LCA5L, SMC2, EVI2A, POLR2K, MCTP1, SZT2, NR1D2, BCL3, TSLIG3B, SARNP, EIF3J, SSBP4, PAXIP1, SLC5A3, NAT10, EXOC6, TMCO1, SERPINF1, IMP3, SATB1, CKS2, EFNA4, C1QBP, GGH, EIF4A2,
CDK5RAP1, POLR2M, SSB, SPRYD4, BEND6, ZNF787, KRABD3, IQGAP3, SND1, GBA1, SOX7, NSUN2, ALG11, TECPR1, SLC7A11, ZFP91-CNTF, KPNB1, PGM5, FCHSD1, NFS1, GAS1, CCDC112, ZNF572, HMGXB4, GRHL1,
ITGB4, PHF2, CDKN2AIP, ANKDD1B, RBM39, PGAM5, CALR3, IL13RA1, HARS2, RHOB, SORBS1, NBPF1, CSF1, COL1A1, CEBPZOS, TMEM123, ZNF426, ZNF652, SYT3, MGAT5B, ACTR3B, JAGN1, LRIG1, STAT5A, ANKRD44,
MRPL30, MDP1, GALNT9, KCNA7, IGFBP7, DDX1, UBL7, ZSWIM4, UBB, LYPLAL1, CD302, TOMM34, C5orf24, LRP6, NADK, DSCR8, KIAA1958, MAX, ZFTRAF1, L3HYPDH, MRPL24, HSPA8, PIGU, LRRC71, PRMT9,
HINT2, S100Z, ASRGL1, RNF40, NUDT9, ILRUN, DLAT, PAXBP1, TEX9, LRRC32, ACADM, DPM2, S100A10, CALHM2, SHOX2, TAX1BP1, GABPA, TESK2, FES, MICAL3, ARMC8, SUPV3L1, SLC1A4, CAND2, XYLT1,
TONSL, MGAT4A, POLR3D, LRRC27, SCN9A, ACTL6B, ACBD6, SMG8, UEVLD, ARL1, CCDC12, HSPBAP1, ACAD11, MTDH, GIPC1, HSPH1, CFH, TOLLIP, CDC73, PRR36, ZNF714, PF4V1, RBM4B, TXNRD1, C3orf86P,
ARHGEF6, SPINT2, COPS2, PUS7, SRP9, DCLRE1A, R3HDM2, PACC1, YWHAZ, TOP2B, OR51D1, SWI5, MTRR, CIROP, ZNF18, FREM3, ZNF407, CTDSP1, PPIH, TSR1, DAPK3, CNST, TEFM, ELOVL5, FMNL3,
ABHD15, ABCB9, THAP6, NAMPT, MRPL44, DDB2, KGD4, ZNF84, TMPRSS6, TRIM25, LMO4, GAS2L1, ARNT, NADSYN1, MFN1, HOXA5, CERK, UBE2D3, DIS3, DPH2, FAM174C, ZNF345, FAM120B, RPS13, WDR45B,
SPIN1, HRCT1, POM121L2, WDR81, DESI2, CEP350, TBC1D9B, BLCAP, TTC19, NAA40, NSUN3, SCML2, ECHDC1, NUDT17, ZDHHC15, ABCE1, MIGA2, SYT5, UBE2B, CCNQ, FAN1, SLC33A2, FAM131A, HTR5A, CC2D2B,
PHC2, PRPF40A, ICAM4, BORCS7, H3C1, UBR7, C2CD5, TSTD2, CENATAC, KAT5, GPR108, EEF1AKMT3, SGTB, HELQ, POFUT3, RNF217, TMEM160, SLC43A3, MTMR12, GNE, EOLA1, PRMT3, RCAN3, SCAND3, CTBP2,
NOP56, VAT1, PROS1, SLC25A28, SNRPF, PRH1, GFM1, WDR18, ASPH, SUPT6H, PDLIM2, DCTN6, RFTN1, MCM3AP, TSPAN32, VSIG8, EED, ZCCHC24, LY6G5C, NOP16, THAP3, GDI1, ZNF33A, THRAP3, FKBP10,
HIPK2, CCNYL1, ARMC10, IL5RA, CLK4, YPEL3, EPDR1, MAGIX, PHOX2A, MYDGF, FCF1, ZBTB42, LY6G6C, DRC4, LRRK1, CBFA2T2, PEX2, MRPS16, TMEM45B, MTBP, TMEM25, CASP2, ZNF22, AFP, RABEPK,
NQO2, DCTN4, PDSS1, CCT5, FCGRT, ZNF580, INTS14, ZNF385A, EFCAB11, TREML2, RAD23A, DDX59, SLC35F6, SMG6, NCOA7, S100A1, ZDHHC3, IRF2BP1, UBXN7, AASDHPPT, OPRK1, LEPROT, ZC3H4, ENO3, HOXC5,
IL12A, MCL1, C9, ZNF423, MIIP, ITPKA, ZNF629, GCN1, CYP20A1, SLC38A11, SUFU, FAM76B, PCDHB14, PRELID2, P2RX7, NAB1, SPPL2A, NUP93, RUNX1, GATB, ADSL, BACE1, NME7, NDUFAF5, ADAR,
CAVIN2, RBPJ, SEPTIN7, KLC4, CSPP1, PTDSS2, ZNRF2, TMEM200B, AP5S1, GIPR, SH2D3C, TPCN2, TSC22D1, ZIK1, ZBTB25, MOSPD3, GAPDH, FBXO31, PRR5, TRPS1, OAZ1, IDH3A, GALNT1, M6PR, TNRC18,
C19orf38, ERP29, KMT2B, ENPP3, SACK1D, LACC1, RMI1, SHLD1, STRADA, SPICE1, PPP4R4, ADGRE3, EPB41L2, INPP5A, RSPH3, BCAP31, SLC30A5, SPOP, DIRAS1, CPAMD8, LONP2, PLCXD1, H2AC20, ANKRD24, NR4A1,
AVPI1, RPL21, YIPF5, BAZ2A, LFNG, IL7, CREB3L1, ZNF268, RHBDF2, TUBB2A, N4BP2, USP20, HEATR5A, PDAP1, MRPL9, TEX264, CITED4, LEPROTL1, TESMIN, POLD2, TPH2, DBF4, TMCO4, ST8SIA6, ESR2,
NID1, H2AZ1, SEC24B, POP1, PACSIN1, PTPRA, RNASE4, C8orf44, BRPF3, C20orf96, C1RL, MID1IP1, SATB2, PJA2, LGR4, UBE2G2, SLC67A2, TEX22, SPAG9, TTI1, TNS3, CHD1L, MRPL40, GSS, BUD23,
PCYOX1L, TRIP4, NAA15, CFAP58, TAS1R1, PACS1, HIRA, SYDE2, HNRNPU, ALAD, PSMC6, DNAJB9, PFKL, PLAA, ZNF846, TRRAP, ASCC2, PPM1D, POP7, HIP1R, IGFL4, GNL3, CDK9, RACGAP1, GNA13,
PGPEP1, COA6, TMEM150A, USP46, TIGAR, CRYZ, CBX3, LPIN3, ENDOV, TIMM17A, THUMPD2, ORMDL1, ANKMY2, ASCL1, LYL1, SRSF10, TRERF1, SLC25A23, SENP3, NECAB2, AK2, LTV1, TKFC, PRLR, ADGRG5,
PRORP, PIAS2, ABHD12, CYTH2, NIBAN2, ZNF771, CHMP2B, SYNCRIP, URB2, ACAD8, CENPQ, HYCC1, CASC3, SLC9A3, SLC4A2, NFE2L3, ERCC3, ST8SIA5, CARD8, OFD1, POGLUT2, SDHD, ENTPD4, FKBP14, DYRK2,
EMSY, UBE2Z, ASAH2, SLC25A14, RHBG, ADPRS, DNAI7, TRAPPC5, FAM117A, MAMSTR, JARID2, SS18, DGKH, EPB41, KCNIP2, SMAD3, PHACTR1, HEY1, ZC3H12C, ZNF654, FBXW7, SLC35E2B, SEC24C, WASHC5, RPS24,
DUSP15, EXOSC9, SCGB2B2, EPHA2, ZNRF3, ZDHHC5, TXNDC12, ZFP36L2, AHSA2P, BIRC5, KIF27, ZBTB38, WDSUB1, NETO2, SPIN3, SPRYD3, ZGPAT, MED14, HNRNPF, TAB2, ADAMTSL5, SON, EBP, RHOT1, RMDN2,
TMEM204, PARP9, KIF3C, CFDP1, ATAD2, APOC1, HOXA13, METTL25, DIPK1A, RUVBL2, SIN3A, ZNF253, PSMD12, LRRC25, FBRS, ARHGEF37, FGD6, PUS10, MUC13, VPS37B, CDC25B, CNNM2, IQCE, CCNO, NFKBID,
RSRC2, POU3F2, HSPA14, TDRD7, HDAC1, CLN8, MAN1B1, AGPAT5, RAP1GDS1, GABARAPL2, EMP3, MFSD8, OMA1, AFG2B, RHOBTB1, IL17RD, PHPT1, USP35, ZNF805, SLC4A1, SETD6, STK40, PRR5-ARHGAP8, PSMB4, SERINC5,
OTUD7B, KCTD13, ATG9A, TRAF2, NDUFV3, STK3, INO80E, EXD1, IL11, DHRS7, AZI2, PIK3AP1, TFPT, PPP6C, TMEM60, SCAP, GBX1, THG1L, ATP6V1H, SKIC8, TEAD1, RANBP17, PHLDB3, EFNA3, ETV3,
EIF2B1, LIAS, UBXN4, CCL27, PEX6, ZNF778, VPS37D, PSPH, KLF11, EWSR1, SLC45A2, TRIM68, ANKRD40, BCKDHA, RAB1A, CD300A, EEIG1, ARL2
